# sensitive to cysteine

Organism: Schizosaccharomyces pombe
Source: PomBase single-locus phenotype annotations

A phenotype observed in the vegetative growth phase of the life cycle in which cells show increased sensitivity to cysteine  above normal physiological concentrations. Cells stop growing (and may die) at a concentration of cysteine that allows wild type cells to grow.

Genes whose perturbation gives this phenotype (5):
- clg1 (cyclin Clg1): clg1delta (deletion, cell growth assay) PMID:34984977
- plb1 (lysophospholipase 1): plb1delta (deletion, cell growth assay) PMID:34984977
- ppi1 (cyclophilin family peptidyl-prolyl cis-trans isomerase Cyp2): ppi1delta (deletion, cell growth assay) PMID:34984977
- scn3 (TatD DNase family Scn1): scn3delta (deletion, cell growth assay) PMID:34984977
- sdh1 (succinate dehydrogenase Sdh1): sdh1delta (deletion, cell growth assay) PMID:34984977

Identifier: FYPO:0007922
Synonyms: sensitive to cysteine during vegetative growth
Parent terms: is a increased sensitivity to chemical during vegetative growth
